Gene list: 16158056-SuppTable1
Species: Homo sapiens
Database: Harmonizome dataset GeneSigDB Published Gene Signatures
Study: PMID:16158056
Link: http://genesigdb.org/genesigdb/signaturedetail.jsp?signatureId=16158056-SuppTable1
Set type: PubMedID
Association: gene-PubMedID associations by PubMedID of publication reporting gene signature
Measurement: association by data aggregation

Genes (85):
AASDHPPT ACTR3 ADAM9 AIDA ANXA3 ANXA4 ARHGEF12 ATP2A1 C6orf62 CAPZA1 CCT6A CD46 CDK1 CERS6 CLIC4 COMMD3 COMMD8 CSDE1 CXCL5 DPM1 EEF1A2 EIF5 EPS8 EREG F2RL1
GLS GNAI3 GRSF1 HAT1 HIGD1A HNRNPA3 HNRNPH2 HSP90AA1 HSPA4 IFITM1 IFNGR1 IPO7 ITGA6 LAMB1 LYPLA1 MBIP MBNL1 MMADHC MSMO1 NCKAP1 NIPSNAP2 NSA2 P4HA1 PAPOLA PCMT1
PDE8A PLOD2 PLS3 PNRC2 PPP1CB PTEN RIOK3 RRM1 RSL24D1 RTCA SCP2 SEC23A SERBP1 SERINC1 SERP1 SH3BGRL SLC25A24 SLC38A2 SLC39A6 SMN1 SPTLC1 SRP72 SUB1 TAF1D TASOR2
TCEA1 TCERG1 TMEM123 TMX1 TRAM1 TSPAN8 UBA2 UGDH YME1L1 ZBED5
